HYAL4 (Homo sapiens): relations recorded in curated interaction databases

HYAL4 interacts with GAPDHS (IntAct/BioGRID) [PMID 28514442, 33961781]; IARS2 (BioGRID) [PMID 26344197]; NEK4 (IntAct/BioGRID) [PMID 25798074]; SPCS1 (BioGRID) [PMID 33961781].